# histamine receptor activity

Organism: Bos taurus
Source: Gene Ontology annotations
Aspect: molecular function
Evidence codes: IBA biological aspect of ancestor; IEA electronic annotation; IMP mutant phenotype

Combining with histamine to initiate a change in cell activity. Histamine is a physiologically active amine, found in plant and animal tissue and released from mast cells as part of an allergic reaction in humans.

Genes annotated directly (4):
- HRH1 (histamine receptor H1): enables, IMP PMID:1722337; IEA; IBA
- HRH2 (histamine receptor H2): enables, IEA
- HRH3 (histamine receptor H3): enables, IEA; IBA
- HRH4 (histamine receptor H4): enables, IEA; IBA

Identifier: GO:0004969
Parent terms: is a G protein-coupled amine receptor activity
